Organism: Rattus norvegicus
Source: Gene Ontology annotations
Aspect: biological process
Evidence codes: IEA electronic annotation; ISO sequence orthology; ISS sequence or structural similarity

Genes annotated directly (3):
- Mad2l1bp (MAD2L1 binding protein): involved in, ISO
- Mad1l1 (mitotic arrest deficient 1 like 1): involved in, ISO
- Prap1 (proline-rich acidic protein 1): involved in, ISS; IEA; ISO

GO term: deactivation of mitotic spindle assembly checkpoint
A positive regulation of the mitotic metaphase/anaphase transition that results from deactivation of the mitotic spindle assembly checkpoint.
Identifier: GO:1902426
Synonyms: mitotic spindle assembly checkpoint silencing; mitotic spindle assembly deactivation
Parent terms: is a negative regulation of mitotic spindle assembly checkpoint signaling
